Organism: Homo sapiens
Source: Enrichr library Rummagene transcription factors
Set type: gene sets mined from supplementary tables of open-access papers
Resource: https://rummagene.com/

Genes (27):
ABCA3, ALDH3B2, ANXA9, EPS8, ESR1, FOXA1, GREB1, GTF2H2, GTF2H2C, GTF2H2C_2, JADE2, MGP, NAV3, NQO1, NRIP1, PDZK1, PDZK1P1, RTN1, SEMA3B, SLC27A2, SLC7A2, SLC7A8, STARD10, STK39, TFF1,
TFF3, TOMM40

Gene set: PMC2430971-1476-4598-7-49.nxml--ERα ChIP-chip GATA3 Oncomine GATA3
Study: PMC2430971
